primary microcephaly
Danio rerio, Alliance of Genome Resources disease annotations

A microcephaly characterized by microcephaly present at birth, where the brain is small but has normal architecture, and nonprogressive mental retardation.

Identifier: DOID:0070297
Parent terms: is a microcephaly
Child terms with annotated genes: autosomal dominant primary microcephaly (3); autosomal recessive primary microcephaly (31)
Evidence codes: IEA electronic annotation; TAS traceable author statement

Associated genes (3):
- cita (citron rho-interacting serine/threonine kinase a): implicated via orthology, IEA based on CIT (Hsa)
- knl1 (kinetochore scaffold 1): implicated, TAS (ulb9) PMID:31696992; TAS (ulb10) PMID:31696992
- rrp7a (ribosomal RNA processing 7 homolog A): implicated, TAS (sa11429) PMID:33199730

Further genes annotated to more specific terms (31):
phc1 ncapd3 stil cep152 nup37 ncaph pdcd6ip lmnb2 cdk6 cdk4 wdr62 bub1 cenpe znf335 copb2 sass6 mfsd2ab mfsd2aa mcph1 kif14 cpap ankle2 si:ch211-140l13.3 lmnb1 dync1i2a
cdk5rap2 cep135 aspm trappc14 wdfy3 ncapd2
